Organism: Homo sapiens
Source: Rat Genome Database disease ontology annotations
Evidence codes: EXP inferred from experiment; IAGP association of genotype and phenotype; ISO sequence orthology; ISS sequence or structural similarity

Genes annotated directly (2):
- CCL3 (C-C motif chemokine ligand 3): ISO PMID:15155903
- HEXB (hexosaminidase subunit beta): EXP from CTD; IAGP from ClinVar; IAGP from OMIM; 33 more

Disease: Sandhoff disease
A GM2 gangliosidosis that is characterized by an accumulation of GM2 gangliosides, particularly in neurons, and that has material basis in mutation in the beta subunit of hexosaminidase (HEXB) on chromosome 5q13.
Identifier: DOID:3323
Synonyms: adult Sandhoff disease; beta-hexosaminidase-beta-subunit deficiencies; beta Hexosaminidase beta Subunit Deficiency; gangliosidosis G(M2), type II; Gangliosidosis, GM2, type II (Sandhoff or variant 0); GM2 Gangliosidosis, Type 2
Parent terms: is a GM2 gangliosidosis
Child terms with annotated genes: Sandhoff Disease, Infantile Type (1)
